Organism: Homo sapiens
Source: Probes & Drugs

Targets (22):
- MAPT (microtubule associated protein tau): biochemical pActivity 4.8
- IMPA1 (inositol monophosphatase 1): biochemical pActivity 4.95
- ALDH1A1 (aldehyde dehydrogenase 1 family member A1): biochemical pActivity 4.65
- DRD3 (dopamine receptor D3): biochemical pActivity 7.46
- SNCA (synuclein alpha): cellular pActivity 5.12
- THRB (thyroid hormone receptor beta): biochemical pActivity 4.9
- GLR1: biochemical pActivity 5.43
- CYP3A4 (cytochrome P450 family 3 subfamily A member 4): biochemical pActivity 5.06
- KMT2A (lysine methyltransferase 2A): biochemical pActivity 5.05
- HPGD (15-hydroxyprostaglandin dehydrogenase): biochemical pActivity 5.05
- MEN1 (menin 1): biochemical pActivity 5.05
- RECQL (RecQ like helicase): biochemical pActivity 6.25
- CBS (cystathionine beta-synthase): biochemical pActivity 5.51
- BLM (BLM RecQ like helicase): biochemical pActivity 4.7
- DBH (dopamine beta-hydroxylase): biochemical pActivity 4.68
- FFP: biochemical pActivity 4.28
- GSTP1 (glutathione S-transferase pi 1): inhibitor
- CRHR1 (corticotropin releasing hormone receptor 1): biochemical pActivity 6.52; cellular pActivity 6.52
- FTL (ferritin light chain): biochemical pActivity 4.55
- TXNRD2 (thioredoxin reductase 2): biochemical pActivity 4.34
- ALOX12 (arachidonate 12-lipoxygenase, 12S type): biochemical pActivity 4.85
- ATG4B (autophagy related 4B cysteine peptidase): biochemical pActivity 4.64

Compound: HYPERICIN
